Organism: Homo sapiens
Source: Harmonizome dataset HMDB Metabolites of Enzymes
Set type: metabolite
Association: protein-metabolite associations by manual literature curation
Measurement: association by literature curation

Genes (50):
CPTP, GBGT1, PIGX, PIGQ, SMPD4, CD1D, PIGH, SGMS1, SAMD8, PIGB, CD1E, NPC2, PIGF, LBP, PSAP, CD1B, SMPD2, B3GNT5, GPAA1, PIGM, B3GALT5, PIGK, GLTPD2, PLEKHA8P1, PIGT,
GM2A, SMPD1, PLEKHA8, PIGO, GBA2, PIGV, PIGW, PIGS, SMPD3, PIGZ, SGMS2, PIGY, PIGA, GLTP, PIGG, PIGN, B3GAT1, PIGU, PLCD3, PIGL, CD1A, PIGP, ENPP7, PIGC, CD1C

Gene set: SM(d18:0/22:3(10Z,13Z,16Z))
Link: http://www.hmdb.ca/metabolites/HMDB13468
